Organism: Homo sapiens
Source: CellMarker 2.0
Tissue: Larynx
Condition: Larynx Cancer

Marker genes (1):
- PROM1 (prominin 1): reported as CD133; experiment (PMID 24678693)

Cell type: Cancer stem cell, Larynx, Larynx Cancer
Papers: Characterization of stem-like cells directly isolated from freshly resected laryngeal squamous cell carcinoma specimens. Current stem cell research & therapy 2014 (PMID 24678693)
